Organism: Bos taurus
Source: Gene Ontology annotations
Aspect: molecular function
Evidence codes: IBA biological aspect of ancestor; IEA electronic annotation; ISS sequence or structural similarity

Genes annotated directly (1):
- HCCS: enables, IEA; ISS; IBA

GO term: holocytochrome-c synthase activity
Catalysis of the reaction: holocytochrome c = apocytochrome c + heme.
Identifier: GO:0004408
Parent terms: is a carbon-sulfur lyase activity; is a catalytic activity, acting on a protein
